NEUROG1 (neurogenin 1)
Homo sapiens, ChEA3 tissue library, lymphatic

Content: genes co-expressed with the factor in samples of this tissue

Co-expressed genes (300):
PRAMEF5, LCE2B, LCE2C, LACRT, KRT31, SSU72L4, COL17A1, HTR5A, OR10R1P, LRRC30, CST4, SSU72L5, DEFB118, KRTAP19-3, CST11, GIP, OR7E121P, PDYN, HAND1, SCGB1D4, RP11-583F24.3, LCE6A, OLFM3, SEMG1, LACTBL1,
NPS, LCE1F, KRT28, HS3ST6, NTF4, OR10AC1, CRYGEP, RP11-432M8.17, OR7A1P, KRT71, FKBP4P8, LIPK, DMRT2, RP3-358H7.1, SPRR2G, KRTAP24-1, KRT17P3, KRT5, KRT33A, PRL, KRT32, KRTAP22-1, CH17-223I5.1, RP11-88I21.1, AC138647.1,
SPRR4, RP13-177J6.4, SLC27A6, TRIM43, CCK, KRT33B, OR4C50P, DEFB103A, OOSP2, OR6C76, RP11-1396O13.15, AP000358.5, RP11-1217F2.21, MBD3L4, RP3-406C18.2, AL591704.7, MRM3P1, TSPY14P, LCE3B, RP1-127L4.10, NPVF, RP11-286H14.1, DEFB107A, LCE3C, CTD-2105E13.6,
KRTAP9-8, KRTAP3-3, ASCL1, RP11-321E2.13, OR6C65, MED15P4, DEFB134, UGT1A11P, DEFB130A, RP11-1236K1.1, GKN1, DEFB133, RP11-536C10.21, KRTAP27-1, MT4, OR4A8, TP63, AMELY, AC004911.2, IGHVII-49-1, OR5M4P, RP11-556I14.3, FUNDC2P3, AC013467.1, KRTAP1-3,
RP11-366M4.18, RP5-901A4.5, FATE1, SEPTIN14P1, NXPH2, KRT16P5, KRTAP20-3, OTOR, OR4A13P, OR8I1P, RP11-498M14.2, CSH1, KRT15, SPINK6, OR52A1, RP11-72M10.2, RP11-643N23.1, CYCTP, HES3, PAGE3, RP13-77O11.8, SSX15P, OR5M3, DEFB115, SEMG2,
KRTAP23-1, KRTAP25-1, KRTAP9-12P, DSG3, TRAV11, RP11-275N1.3, OR8K5, CDRT15P5, KRT125P, MYMK, KRTAP3-2, ARSFP1, GSTA10P, OR4A42P, RP11-822E23.5, OR5M7P, CTD-2022H16.1, EPHA1, LCE2D, RP11-444K7.8, OR2U1P, OR52E3P, RP11-748H22.2, OR6P1, AC002523.1,
AC144838.2, RP11-288D15.1, AC037482.2, AC011225.1, KRTAP19-4, RP11-701P16.3, KRTAP19-6, OR5M9, OR4M2, OR5V1, RBMY2TP, DEFB108C, RP5-1068H6.1, RP5-1033K19.2, AIRE, CH17-223I5.10, MKNK2P1, AC090955.5, PRYP2, RP11-485B17.3, DSC3, REG1CP, SPANXN3, RP11-196G18.1, POM121L3P,
DEFB4A, RP11-361A23.2, TSPY13P, GHC-1077H7.2, FBP2P1, KRTAP19-2, C20orf141, RP11-626K17.5, IGFL1P2, CTB-83J4.3, OR8U8, ARL2BPP8, CTC-457E21.4, OR4A21P, AC171558.1, RP11-468N14.4, RP11-291H24.1, S100A7P3, VWA8P1, KRT38, CDY6P, RP11-12D5.2, RP11-485B17.5, ELL2P4, CLDN17,
RP5-937E21.1, KRTAP4-2, OR4D7P, ABHD17AP8, OR51G2, RP11-747I9.1, AC104306.4, OR11G2, SSU72L1, OR4A1P, PUDPP3, KLK12, FRG2FP, RP11-23A22.1, STARP1, RP13-483F6.2, SUMO2P12, FGF6, OR7E159P, S100A14, PIEZO1P1, RP11-552J9.11, OR51V1, TRIM43B, PRAMEF31P,
RP11-385N17.3, GSTA12P, FXYD6P3, TSPY11P, AC005255.5, TRIM60P15, OR6C64P, DEFB114, OR4C49P, KRTAP1-4, TAAR5, RP11-464I4.1, RP11-294C11.8, RP11-521D12.4, OR6C70, TRIM51G, AKIRIN2P1, DSG1, RP11-471J7.1, MESTP2, VN1R6P, TXNP7, RP5-1108M17.5, OR5I1, RP11-756P10.7,
BSNDP4, HLA-S, RP5-1021I20.7, GLYCAM1, GFRA4, CSN1S1, KRT2, MED15P3, CLUHP2, TUBB4BP4, RP11-474L11.3, KRTAP10-13P, DUX4L21, CTD-2526A2.5, RP11-178H8.3, RP11-561G1.3, RP11-646E18.3, RARRES2P9, TRIM49C, SSX14P, LINC03052, AC004129.7, SPANXD, GS1-466O4.2, OR2J1,
RP11-955H22.2, CDY7P, DEFA9P, RP11-78E6.1, RP11-864G5.7, AC006160.8, CTA-125H2.3, KRTAP9-7, RP11-564H18.1, RP11-16P20.2, AP000648.6, RP11-301G19.2, KRTAP17-1, IGHV1OR16-2, OR4N5, RP11-90P16.2, OR5K4, FRG2JP, SLC25A15P2, OR6C1, EIF4EBP2P1, SAPCD2P2, OR2B3, ZNF736P7Y, PRAMEF9
